Disease: familial adenomatous polyposis 3
Species: Rattus norvegicus
Database: Alliance of Genome Resources disease annotations
Description: A familial adenomatous polyposis that has material basis in homozygous or compound heterozygous mutation in the NTHL1 gene on chromosome 16p13.
Identifier: DOID:0080411
Synonyms: FAP3; NTHL1-DEFICIENCY TUMOR PREDISPOSITION SYNDROME; NTHL1-RELATED CONDITION; NTHL1-RELATED DISORDERS
Parent terms: is a familial adenomatous polyposis; is a autosomal recessive disease
Evidence codes: IEA electronic annotation

Associated genes (1):
- Nthl1 (nth-like DNA glycosylase 1): implicated via orthology, IEA based on NTHL1 (Hsa)
